Organism: Mus musculus
Source: PANTHER Pathway, Enrichment Map gene sets
Note: members projected from human orthologs

Genes (83):
- Akt1 (Akt serine/threonine kinase 1)
- Akt2 (Akt serine/threonine kinase 2)
- Akt3 (Akt serine/threonine kinase 3)
- Araf (Araf proto-oncogene, serine/threonine kinase)
- Braf (B-Raf proto-oncogene, serine/threonine kinase)
- Cdkn1a (cyclin dependent kinase inhibitor 1A)
- Cdkn1b (cyclin dependent kinase inhibitor 1B)
- Chuk (conserved helix-loop-helix ubiquitous kinase)
- Cxcr1 (C-X-C motif chemokine receptor 1)
- Cxcr2 (C-X-C motif chemokine receptor 2)
- Elk1 (ETS transcription factor ELK1)
- Elk3 (ETS transcription factor ELK3)
- Elk4 (ETS transcription factor ELK4)
- Fos (Fos proto-oncogene, AP-1 transcription factor subunit)
- Foxo3 (forkhead box O3)
- Gsk3b (glycogen synthase kinase 3 beta)
- Ikbkb (inhibitor of kappaB kinase beta)
- Il10 (interleukin 10)
- Il10ra (interleukin 10 receptor, alpha)
- Il10rb (interleukin 10 receptor, beta)
- Il11 (interleukin 11)
- Il12rb1 (interleukin 12 receptor, beta 1)
- Il12rb2 (interleukin 12 receptor, beta 2)
- Il13 (interleukin 13)
- Il13ra1 (interleukin 13 receptor, alpha 1)
- Il13ra2 (interleukin 13 receptor, alpha 2)
- Il15 (interleukin 15)
- Il15ra (interleukin 15 receptor, alpha chain)
- Il18 (interleukin 18)
- Il1a (interleukin 1 alpha)
- Il2 (interleukin 2)
- Il20ra (interleukin 20 receptor, alpha)
- Il21 (interleukin 21)
- Il23a (interleukin 23, alpha subunit p19)
- Il2ra (interleukin 2 receptor, alpha chain)
- Il2rb (interleukin 2 receptor, beta chain)
- Il3ra (interleukin 3 receptor, alpha chain)
- Il4 (interleukin 4)
- Il4ra (interleukin 4 receptor, alpha)
- Il5 (interleukin 5)
- Il5ra (interleukin 5 receptor, alpha)
- Il6 (interleukin 6)
- Il6ra (interleukin 6 receptor, alpha)
- Il6st (interleukin 6 signal transducer)
- Il7 (interleukin 7)
- Il9 (interleukin 9)
- Irs1 (insulin receptor substrate 1)
- Irs2 (insulin receptor substrate 2)
- Jak3 (Janus kinase 3)
- Mapk1 (mitogen-activated protein kinase 1)
- Mapk15 (mitogen-activated protein kinase 15)
- Mapk3 (mitogen-activated protein kinase 3)
- Mapk6 (mitogen-activated protein kinase 6)
- Mapk7 (mitogen-activated protein kinase 7)
- Mapkapk2 (MAP kinase-activated protein kinase 2)
- Mknk1 (MAP kinase-interacting serine/threonine kinase 1)
- Mknk2 (MAP kinase-interacting serine/threonine kinase 2)
- Mtor (mechanistic target of rapamycin kinase)
- Myc (Myc proto-oncogene, bHLH transcription factor)
- Nos3 (nitric oxide synthase 3, endothelial cell)
- Nras (Nras proto-oncogene, GTPase)
- Pdpk1 (3-phosphoinositide dependent protein kinase 1)
- Pik3ca (phosphatidylinositol-4,5-bisphosphate 3-kinase catalytic subunit alpha)
- Pik3cb (phosphatidylinositol-4,5-bisphosphate 3-kinase catalytic subunit beta)
- Raf1 (Raf1 proto-oncogene, serine/threonine kinase)
- Rps6ka1 (ribosomal protein S6 kinase A1)
- Rps6ka2 (ribosomal protein S6 kinase A2)
- Rps6ka3 (ribosomal protein S6 kinase A3)
- Rps6ka6 (ribosomal protein S6 kinase A6)
- Shc1 (src homology 2 domain-containing transforming protein C1)
- Sla2 (Src-like-adaptor 2)
- Sos1 (SOS Ras/Rac guanine nucleotide exchange factor 1)
- Sos2 (SOS Ras/Rho guanine nucleotide exchange factor 2)
- Spi1 (Spi-1 proto-oncogene)
- Spic (Spi-C transcription factor (Spi-1/PU.1 related))
- Srf (serum response factor)
- Stat1 (signal transducer and activator of transcription 1)
- Stat2 (signal transducer and activator of transcription 2)
- Stat3 (signal transducer and activator of transcription 3)
- Stat4 (signal transducer and activator of transcription 4)
- Stat5a (signal transducer and activator of transcription 5A)
- Stat5b (signal transducer and activator of transcription 5B)
- Stat6 (signal transducer and activator of transcription 6)

Pathway: Interleukin signaling pathway
Identifier: P00036
